Organism: Homo sapiens
Source: Enrichr library HuBMAP ASCTplusB augmented 2022
Set type: marker genes of a cell type
Resource: https://hubmapconsortium.github.io/ccf-asct-reporter/

Genes (101):
- ADH7 (alcohol dehydrogenase 7 (class IV), mu or sigma polypeptide)
- ALDH3B2 (aldehyde dehydrogenase 3 family member B2)
- ALOX15 (arachidonate 15-lipoxygenase)
- ANKRD65 (ankyrin repeat domain 65)
- ATP12A (ATPase H+/K+ transporting non-gastric alpha2 subunit)
- C1orf116 (chromosome 1 open reading frame 116)
- CALML3 (calmodulin like 3)
- CBLC (Cbl proto-oncogene C)
- CD164L2 (CD164 molecule like 2)
- CDH1 (cadherin 1)
- CDH26 (cadherin 26)
- CDH3 (cadherin 3)
- CERS3 (ceramide synthase 3)
- CLCA2 (chloride channel accessory 2)
- CLCA4 (chloride channel accessory 4)
- CLDN8 (claudin 8)
- COL17A1 (collagen type XVII alpha 1 chain)
- CSTA (cystatin A)
- CYP4X1 (cytochrome P450 family 4 subfamily X member 1)
- DLL1 (delta like canonical Notch ligand 1)
- DRC11 (dynein regulatory complex subunit 11)
- DSG3 (desmoglein 3)
- DUOX2 (dual oxidase 2)
- DUOXA1 (dual oxidase maturation factor 1)
- EHF (ETS homologous factor)
- ENTPD3 (ectonucleoside triphosphate diphosphohydrolase 3)
- ESRP1 (epithelial splicing regulatory protein 1)
- EVPL (envoplakin)
- EVPLL (envoplakin like)
- FAM3D (FAM3 metabolism regulating signaling molecule D)
- FAT2 (FAT atypical cadherin 2)
- FGFBP1 (fibroblast growth factor binding protein 1)
- FGFR2 (fibroblast growth factor receptor 2)
- FGFR3 (fibroblast growth factor receptor 3)
- FOXN1 (forkhead box N1)
- FUT3 (fucosyltransferase 3 (Lewis blood group))
- FXYD3 (FXYD domain containing ion transport regulator 3)
- GJB3 (gap junction protein beta 3)
- GJB4 (gap junction protein beta 4)
- GJB5 (gap junction protein beta 5)
- GJB6 (gap junction protein beta 6)
- GRHL2 (grainyhead like transcription factor 2)
- GSDMC (gasdermin C)
- HCAR2 (hydroxycarboxylic acid receptor 2)
- HEY1 (hes related family bHLH transcription factor with YRPW motif 1)
- IL20RA (interleukin 20 receptor subunit alpha)
- IRF6 (interferon regulatory factor 6)
- ITGB4 (integrin subunit beta 4)
- ITGB6 (integrin subunit beta 6)
- KDF1 (keratinocyte differentiation factor 1)
- KLK13 (kallikrein related peptidase 13)
- KRT13 (keratin 13)
- KRT14 (keratin 14)
- KRT15 (keratin 15)
- KRT16 (keratin 16)
- KRT16P6 (keratin 16 pseudogene 6)
- KRT17 (keratin 17)
- KRT17P1 (keratin 17 pseudogene 1)
- KRT23 (keratin 23)
- KRT5 (keratin 5)
- KRT6A (keratin 6A)
- KRT6B (keratin 6B)
- KRT6C (keratin 6C)
- LAD1 (ladinin 1)
- LGALS7B (galectin 7B)
- MAL2 (mal, T cell differentiation protein 2)
- MMP7 (matrix metallopeptidase 7)
- MPZL2 (myelin protein zero like 2)
- MUC4 (mucin 4, cell surface associated)
- NECTIN4 (nectin cell adhesion molecule 4)
- NGFR (nerve growth factor receptor)
- NTF4 (neurotrophin 4)
- PAK6 (p21 (RAC1) activated kinase 6)
- PGLYRP4 (peptidoglycan recognition protein 4)
- PKP1 (plakophilin 1)
- PRSS22 (serine protease 22)
- PRSS8 (serine protease 8)
- RAB25 (RAB25, member RAS oncogene family)
- RNF43 (ring finger protein 43)
- S100A14 (S100 calcium binding protein A14)
- S100A9 (S100 calcium binding protein A9)
- SERPINB13 (serpin family B member 13)
- SERPINB3 (serpin family B member 3)
- SERPINB5 (serpin family B member 5)
- SGPP2 (sphingosine-1-phosphate phosphatase 2)
- SLPI (secretory leukocyte peptidase inhibitor)
- SMOC2 (SPARC related modular calcium binding 2)
- SOX2 (SRY-box transcription factor 2)
- SPRR1B (small proline rich protein 1B)
- SPRR2A (small proline rich protein 2A)
- SPRR2D (small proline rich protein 2D)
- ST14 (ST14 transmembrane serine protease matriptase)
- ST6GALNAC1 (ST6 N-acetylgalactosaminide alpha-2,6-sialyltransferase 1)
- SYT8 (synaptotagmin 8)
- TACSTD2 (tumor associated calcium signal transducer 2)
- TNS4 (tensin 4)
- TP63 (tumor protein p63)
- TRIM29 (tripartite motif containing 29)
- VGLL1 (vestigial like family member 1)
- WFDC2 (WAP four-disulfide core domain 2)
- ZNF750 (zinc finger protein 750)

Gene list: Basal Cell Of Epithelium Of trachea - Respiratory System
